Organism: Caenorhabditis elegans
Source: WormEnrichr library PPI Hubs BioGRID 2018
Set type: interaction partners of the named gene

Genes (11):
F47G4.4, fkh-2, gcn-2, gipc-1, gst-7, lgc-37, pept-3, pik-1, psr-1, rps-10, vav-1

Gene list: php-3
